Organism: Homo sapiens
Source: Harmonizome dataset DGIdb Drug Targets 2026
Set type: drug
Association: protein-drug associations by data aggregation and curation
Measurement: association by data aggregation

Genes (9):
- ATP4B (ATPase H+/K+ transporting subunit beta)
- ATP4A (ATPase H+/K+ transporting subunit alpha)
- NPC1 (NPC intracellular cholesterol transporter 1)
- RAB9A (RAB9A, member RAS oncogene family)
- CBX1 (chromobox 1)
- KDM4A (lysine demethylase 4A)
- VDR (vitamin D receptor)
- NFE2L2 (NFE2 like bZIP transcription factor 2)
- AR (androgen receptor)

Set: RABEPRAZOLE SODIUM
Link: https://dgidb.org/results?searchType=drug&searchTerms=RABEPRAZOLE SODIUM
